GO term: ubiquitin-dependent glycoprotein ERAD pathway
Species: Arabidopsis thaliana
Database: Gene Ontology annotations
Description: An ERAD pathway whereby endoplasmic reticulum (ER)-resident glycoproteins are targeted for degradation. Includes differential processing of the glycoprotein sugar chains, retrotranslocation to the cytosol and degradation by the ubiquitin-proteasome pathway. A glycoprotein is a compound in which a carbohydrate component is covalently bound to a protein component.
Identifier: GO:0097466
Synonyms: ER-associated glycoprotein degradation; glycoprotein ERAD; gpERAD
Parent terms: is a glycoprotein catabolic process; is a ERAD pathway; is a response to glycoprotein
Aspect: biological process
Evidence codes: IBA biological aspect of ancestor

Genes annotated directly (1):
- AT5G43710 (Glycosyl hydrolase family 47 protein): involved in, IBA
